Gene list: glycerolipid metabolic process
Species: Homo sapiens
Database: Harmonizome dataset GO Biological Process Annotations 2025
Description: The chemical reactions and pathways involving glycerolipids, any lipid with a glycerol backbone. Diacylglycerol and phosphatidate are key lipid intermediates of glycerolipid biosynthesis. (Gene Ontology, GO_0046486)
Link: http://amigo.geneontology.org/amigo/term/GO:0046486
Set type: biological process
Association: gene-biological process associations from curated gene annotations
Measurement: association by literature curation

Genes (13):
- DGKZ (diacylglycerol kinase zeta)
- PNPLA3 (patatin like domain 3, 1-acylglycerol-3-phosphate O-acyltransferase)
- DGKB (diacylglycerol kinase beta)
- GPAT2 (glycerol-3-phosphate acyltransferase 2, mitochondrial)
- DGKA (diacylglycerol kinase alpha)
- PLA2G15 (phospholipase A2 group XV)
- DGKQ (diacylglycerol kinase theta)
- DGKG (diacylglycerol kinase gamma)
- DGKE (diacylglycerol kinase epsilon)
- GPAM (glycerol-3-phosphate acyltransferase, mitochondrial)
- PIP5K1A (phosphatidylinositol-4-phosphate 5-kinase type 1 alpha)
- PGP (phosphoglycolate phosphatase)
- GAL3ST1 (galactose-3-O-sulfotransferase 1)
